Organism: Homo sapiens
Source: Harmonizome dataset DISEASES Text-mining Gene-Disease Association Evidence Scores
Set type: disease
Association: gene-disease associations from automated text-mining of biomedical literature
Measurement: association by text-mining

Genes (63):
KLK3, APOLD1, PLEK2, CD6, NXN, ANKRD11, CAMKV, NMUR2, NAA50, SLC10A2, ASMT, SAMM50, GSAP, LTF, CD68, HDGF, SEMA4D, EPX, CD79A, MED28, CXCL8, MPO, DYNLT1, CRYGD, DHX9,
TNF, TLR6, P2RY2, TNFRSF21, CEACAM8, KNTC1, DNAJB1, PER1, KLRD1, NOD2, CRP, S100A12, CHRFAM7A, MTRR, COL3A1, LYZ, A1BG, TCN2, CCNA2, RNASE3, TLR1, THBD, HBA1, IL1B, SCN8A,
HSD11B1, TYMS, HBA2, CSF2, PLAU, ANG, NDUFS4, CFP, HLA-DRB4, ALB, HLA-E, ATM, HLA-DRB5

Set: proctitis
Proctitis is an inflammation of the rectum. (Experimental Factor Ontology, EFO_0005628)
